Phenotype: Joint stiffness
Species: Homo sapiens
Database: Human Phenotype Ontology gene annotations
Description: Joint stiffness is a perceived sensation of tightness in a joint or joints when attempting to move them after a period of inactivity. Joint stiffness typically subsides over time.
Identifier: HP:0001387
Synonyms: Stiff joint; Stiff joints
Parent terms: is a Limitation of joint mobility
Child terms with annotated genes: Generalized morning stiffness (2); Stiff interphalangeal joints (3); Stiff shoulders (1); Stiff neck (6); Stiff elbow (2); Stiff hip (1); Stiff knee (3); Stiff ankle (1)

Genes with this phenotype in their diseases (187):
- RAI1: Smith-Magenis syndrome (ORPHA:819, occasional)
- IRF6: Autosomal dominant popliteal pterygium syndrome (ORPHA:1300, very frequent)
- VANGL1: Caudal regression syndrome (ORPHA:3027, frequent)
- EMD: X-linked Emery-Dreifuss muscular dystrophy (ORPHA:98863, very frequent)
- IDUA: Hurler syndrome (OMIM:607014, 1/1); Hurler-Scheie syndrome (OMIM:607015, 1/1); Scheie syndrome (ORPHA:93474, occasional)
- KCNAB2: 1p36 deletion syndrome (ORPHA:1606, occasional)
- TBL2: Williams syndrome (ORPHA:904, frequent)
- P4HA2 (prolyl 4-hydroxylase subunit alpha 2): Giant cell arteritis (ORPHA:397, very frequent)
- PPP1R12A: genitourinary and/or brain malformation syndrome (OMIM:618820, 1/12)
- EPG5: Vici syndrome (ORPHA:1493, occasional)
- L1CAM: Hydrocephalus with stenosis of the aqueduct of Sylvius (ORPHA:2182, occasional)
- GLRB: Hereditary hyperekplexia (ORPHA:3197, very frequent)
- SCUBE3: short stature, facial dysmorphism, and skeletal anomalies with or without cardiac anomalies 2 (OMIM:619184, 3/8)
- FLNA: cardiac valvular dysplasia, X-linked (OMIM:314400, very rare)
- PTH1R: Ollier disease (ORPHA:296, frequent)
- MMP13: Metaphyseal anadysplasia (ORPHA:1040, very frequent)
- ASPN: osteoarthritis susceptibility 3 (OMIM:607850)
- SMC1A: Cornelia de Lange syndrome (ORPHA:199, frequent)
- ADAMTSL2: geleophysic dysplasia 1 (OMIM:231050, 20/20)
- INPPL1 (inositol polyphosphate phosphatase like 1): Opsismodysplasia (ORPHA:2746, occasional)
- STING1: STING-associated vasculopathy with onset in infancy (OMIM:615934, 2/6)
- MECP2: Proximal Xq28 duplication syndrome (ORPHA:1762, occasional)
- PTPN2: Rheumatoid factor-negative polyarticular juvenile idiopathic arthritis (ORPHA:85408, frequent)
- ANTXR2: Infantile systemic hyalinosis (ORPHA:2176, very frequent); Juvenile hyaline fibromatosis (ORPHA:2028, occasional)
- MYH3: Freeman-Sheldon syndrome (ORPHA:2053, very frequent); Sheldon-Hall syndrome (ORPHA:1147, very frequent); Distal arthrogryposis type 1 (ORPHA:1146, frequent)
- PTBP1: STAD syndrome (OMIM:621495, 1/23)
- TBX5: Holt-Oram syndrome (ORPHA:392, very frequent)
- PTF1A: permanent neonatal diabetes mellitus-pancreatic and cerebellar agenesis syndrome (OMIM:609069)
- GLRA1: Hereditary hyperekplexia (ORPHA:3197, very frequent)
- STAT4: Rheumatoid factor-negative polyarticular juvenile idiopathic arthritis (ORPHA:85408, frequent)
- NFKBIL1: rheumatoid arthritis (OMIM:180300)
- ASPA: Severe Canavan disease (ORPHA:314911, frequent)
- ARSB: mucopolysaccharidosis type 6 (OMIM:253200)
- TGDS: Pierre-Robin sequence-Manzke dysostosis-clinodactyly of the index finger syndrome (ORPHA:1388, frequent)
- GTF2IRD2: Williams syndrome (ORPHA:904, frequent)
- SUMF1: Multiple sulfatase deficiency (ORPHA:585, frequent)
- UBE4B: 1p36 deletion syndrome (ORPHA:1606, occasional)
- GDF5: Acromesomelic dysplasia, Hunter-Thompson type (ORPHA:968, frequent); Multiple synostoses syndrome (ORPHA:3237, very frequent); Acromesomelic dysplasia, Grebe type (ORPHA:2098, very frequent)
- PRKCZ: 1p36 deletion syndrome (ORPHA:1606, occasional)
- NPR2: Acromesomelic dysplasia, Maroteaux type (ORPHA:40, frequent)
- SYNE2: Autosomal dominant Emery-Dreifuss muscular dystrophy (ORPHA:98853, very frequent)
- CD244: rheumatoid arthritis (OMIM:180300)
- MFN2: Multiple symmetric lipomatosis (ORPHA:2398, very frequent)
- RAB3GAP1: Micro syndrome (ORPHA:2510, very frequent)
- CCN2: spondyloepimetaphyseal dysplasia, Li-Shao-Li type (OMIM:621099, 1/11)
- GTF2IRD1: Williams syndrome (ORPHA:904, frequent)
- USB1: poikiloderma with neutropenia (OMIM:604173, 1/3)
- ADAMTS10: Weill-Marchesani syndrome 1 (OMIM:277600, 6/6); Weill-Marchesani syndrome (ORPHA:3449, occasional)
- WRN: Werner syndrome (ORPHA:902, occasional)
- ACTG2 (actin gamma 2, smooth muscle): Familial visceral myopathy (ORPHA:2604, occasional)
- SGSH: mucopolysaccharidosis type 3A (OMIM:252900)
- SMC3: Cornelia de Lange syndrome (ORPHA:199, frequent)
- FKBP6: Williams syndrome (ORPHA:904, frequent)
- ELN: Williams syndrome (ORPHA:904, frequent)
- FGFR3: Thanatophoric dysplasia type 1 (ORPHA:1860, occasional)
- LSS: Autosomal recessive palmoplantar keratoderma and congenital alopecia (ORPHA:1366, very frequent)
- CHMP1A: pontocerebellar hypoplasia type 8 (OMIM:614961, 1/6)
- POMT1: autosomal recessive limb-girdle muscular dystrophy type 2K (OMIM:609308, 2/5)
- GNPTAB: Mucolipidosis type III alpha/beta (ORPHA:423461, very frequent)
- SMAD4: Myhre syndrome (OMIM:139210, 9/9); Myhre syndrome (ORPHA:2588, very frequent)
- HFE: Symptomatic form of HFE-related hemochromatosis (ORPHA:465508, occasional)
- METTL27: Williams syndrome (ORPHA:904, frequent)
- PCYT1A: spondylometaphyseal dysplasia-cone-rod dystrophy syndrome (OMIM:608940)
- HLA-B: Giant cell arteritis (ORPHA:397, very frequent); Reactive arthritis (ORPHA:29207, very frequent)
- ATRX: X-linked alpha-thalassemia-intellectual disability syndrome (ORPHA:847, occasional)
- FUZ: Caudal regression syndrome (ORPHA:3027, frequent)
- RAD21: Cornelia de Lange syndrome (ORPHA:199, frequent)
- SLC26A2: Multiple epiphyseal dysplasia type 4 (ORPHA:93307, frequent); Diastrophic dysplasia (ORPHA:628, frequent)
- VAPB: Autosomal dominant adult-onset proximal spinal muscular atrophy (ORPHA:209335, occasional)
- BRD4: Cornelia de Lange syndrome (ORPHA:199, frequent)
- GPHN: Hereditary hyperekplexia (ORPHA:3197, very frequent)
- ERCC6: COFS syndrome (ORPHA:1466, very frequent)
- RFC2: Williams syndrome (ORPHA:904, frequent)
- GUSB: Mucopolysaccharidosis type 7 (ORPHA:584, frequent); mucopolysaccharidosis type 7 (OMIM:253220, 18/25)
- LTBP3: Acromicric dysplasia (ORPHA:969, occasional)
- PITX1: Brachydactyly-elbow wrist dysplasia syndrome (ORPHA:1275, very frequent)
- MAU2: Cornelia de Lange syndrome (ORPHA:199, frequent)
- CIITA: rheumatoid arthritis (OMIM:180300)
- PIEZO2 (piezo type mechanosensitive ion channel component 2): Arthrogryposis-oculomotor limitation-electroretinal anomalies syndrome (ORPHA:1154, very frequent); Marden-Walker syndrome (ORPHA:2461, very frequent)
- EMG1: Bowen-Conradi syndrome (ORPHA:1270, very frequent)
- PRDM16 (PR/SET domain 16): 1p36 deletion syndrome (ORPHA:1606, occasional)
- BMP6: Symptomatic form of HFE-related hemochromatosis (ORPHA:465508, occasional)
- GNS: mucopolysaccharidosis type 3D (OMIM:252940)
- PDPN: 1p36 deletion syndrome (ORPHA:1606, occasional)
- ANKRD55: Rheumatoid factor-negative polyarticular juvenile idiopathic arthritis (ORPHA:85408, frequent)
- ERCC1: COFS syndrome (ORPHA:1466, very frequent)
- GLB1: GM1 gangliosidosis type 2 (OMIM:230600, 1/1); mucopolysaccharidosis type 4B (OMIM:253010, 1/9); GM1 gangliosidosis type 1 (OMIM:230500)
- TRPV4: Autosomal dominant congenital benign spinal muscular atrophy (ORPHA:1216, very frequent); Metatropic dysplasia (ORPHA:2635, very frequent)
- RAB18: Micro syndrome (ORPHA:2510, very frequent)
- MATN3: Multiple epiphyseal dysplasia type 5 (ORPHA:93311, occasional)
- FGF9: Multiple synostoses syndrome (ORPHA:3237, very frequent)
- EZH2: Weaver syndrome (ORPHA:3447, frequent)
- KRT83 (keratin 83): erythrokeratodermia variabilis et progressiva 5 (OMIM:617756, 4/4)
- ADAMTS17: Weill-Marchesani syndrome (ORPHA:3449, occasional)
- HGSNAT (heparan-alpha-glucosaminide N-acetyltransferase): mucopolysaccharidosis type 3C (OMIM:252930, 2/11)
- TNNI2: Sheldon-Hall syndrome (ORPHA:1147, very frequent); Distal arthrogryposis type 1 (ORPHA:1146, frequent)
- ERCC5: COFS syndrome (ORPHA:1466, very frequent)
- HDAC8: Cornelia de Lange syndrome (ORPHA:199, frequent)
- ERCC2 (ERCC excision repair 2, TFIIH core complex helicase subunit): COFS syndrome (ORPHA:1466, very frequent)
- FBN1: Isolated ectopia lentis (ORPHA:1885, very frequent); Acromicric dysplasia (ORPHA:969, occasional); geleophysic dysplasia 2 (OMIM:614185); 3 more
- ZMPSTE24: Hutchinson-Gilford progeria syndrome (ORPHA:740, occasional)
- RNU4ATAC: Lowry-Wood syndrome (ORPHA:1824, occasional)
- RAB3GAP2: Micro syndrome (ORPHA:2510, very frequent)
- VPS37D: Williams syndrome (ORPHA:904, frequent)
- FKBP10: Kuskokwim syndrome (ORPHA:1149, very frequent); Bruck syndrome (ORPHA:2771, very frequent)
- TMEM43: Autosomal dominant Emery-Dreifuss muscular dystrophy (ORPHA:98853, very frequent)
- COMP: multiple epiphyseal dysplasia type 1 (OMIM:132400); Multiple epiphyseal dysplasia type 1 (ORPHA:93308, occasional); Pseudoachondroplasia (ORPHA:750, occasional)
- ANKH: Familial calcium pyrophosphate deposition (ORPHA:1416, occasional)
- IDH2: Ollier disease (ORPHA:296, frequent)
- MMP23B: 1p36 deletion syndrome (ORPHA:1606, occasional)
- GTF2I: Williams syndrome (ORPHA:904, frequent)
- BANF1: Nestor-Guillermo progeria syndrome (OMIM:614008, 2/2)
- SH3PXD2B: Frank-Ter Haar syndrome (ORPHA:137834, frequent)
- SLC6A5: Hereditary hyperekplexia (ORPHA:3197, very frequent)
- VPS33A: Mucopolysaccharidosis-like syndrome with congenital heart defects and hematopoietic disorders (ORPHA:505248, frequent)
- BUD23 (BUD23 rRNA methyltransferase and ribosome maturation factor): Williams syndrome (ORPHA:904, frequent)
- OCRL: Oculocerebrorenal syndrome of Lowe (ORPHA:534, occasional)
- MTX2 (metaxin 2): mandibuloacral dysplasia progeroid syndrome (OMIM:619127, 2/7)
- TNNT3: Sheldon-Hall syndrome (ORPHA:1147, very frequent); Distal arthrogryposis type 1 (ORPHA:1146, frequent)
- GABRD: 1p36 deletion syndrome (ORPHA:1606, occasional)
- NAGLU: mucopolysaccharidosis type 3B (OMIM:252920)
- IL2RB: Rheumatoid factor-negative polyarticular juvenile idiopathic arthritis (ORPHA:85408, frequent)
- MYBPC1: Distal arthrogryposis type 1 (ORPHA:1146, frequent)
- HGD: Alkaptonuria (ORPHA:56, very frequent)
- COL2A1: spondyloepiphyseal dysplasia Stanescu type (OMIM:616583); Stickler syndrome type 1 (OMIM:108300, 3/3); Kniest dysplasia (ORPHA:485, very frequent); 1 more
- AGA: Aspartylglucosaminuria (ORPHA:93, occasional)
- EIF4H: Williams syndrome (ORPHA:904, frequent)
- FBN2 (fibrillin 2): Congenital contractural arachnodactyly (ORPHA:115, very frequent)
- SKI: 1p36 deletion syndrome (ORPHA:1606, occasional); Shprintzen-Goldberg syndrome (ORPHA:2462, occasional)
- CCN6 (cellular communication network factor 6): progressive pseudorheumatoid arthropathy of childhood (OMIM:208230)
- NOG: Multiple synostoses syndrome (ORPHA:3237, very frequent)
- SHOX: Léri-Weill dyschondrosteosis (ORPHA:240, very frequent)
- CHST11: osteochondrodysplasia, brachydactyly, and overlapping malformed digits (OMIM:618167, 2/3)
- ACTB: Baraitser-Winter cerebrofrontofacial syndrome (ORPHA:2995, frequent)
- TMEM270: Williams syndrome (ORPHA:904, frequent)
- ATAD1: Hereditary hyperekplexia (ORPHA:3197, very frequent)
- ADAMTSL4: Isolated ectopia lentis (ORPHA:1885, very frequent)
- GNPTG: GNPTG-mucolipidosis (OMIM:252605, 3/3)
- TNFRSF11B: Familial calcium pyrophosphate deposition (ORPHA:1416, occasional)
- LMNA: mandibuloacral dysplasia with type A lipodystrophy (OMIM:248370, 9/9); Autosomal recessive Emery-Dreifuss muscular dystrophy (ORPHA:98855, very frequent); Autosomal dominant Emery-Dreifuss muscular dystrophy (ORPHA:98853, very frequent); 1 more
- SLC22A4: rheumatoid arthritis (OMIM:180300)
- CBS: Homocystinuria due to cystathionine beta-synthase deficiency (ORPHA:394, frequent)
- DNAJC30: Williams syndrome (ORPHA:904, frequent)
- GDF6: Multiple synostoses syndrome (ORPHA:3237, very frequent)
- SPEN: 1p36 deletion syndrome (ORPHA:1606, occasional)
- LUZP1: 1p36 deletion syndrome (ORPHA:1606, occasional)
- STX1A: Williams syndrome (ORPHA:904, frequent)
- NAE1: neurodevelopmental disorder with dysmorphic facies and ischiopubic hypoplasia (OMIM:620210, 1/4)
- CD247: Rheumatoid factor-negative polyarticular juvenile idiopathic arthritis (ORPHA:85408, frequent)
- SYNE1: Autosomal dominant Emery-Dreifuss muscular dystrophy (ORPHA:98853, very frequent)
- PRRT2: Paroxysmal non-kinesigenic dyskinesia (ORPHA:98810, occasional)
- CISD2: Wolfram syndrome (ORPHA:3463, occasional)
- SALL4 (spalt like transcription factor 4): IVIC syndrome (ORPHA:2307, very frequent)
- AKT1: Proteus syndrome (ORPHA:744, occasional)
- LIMK1: Williams syndrome (ORPHA:904, frequent)
- MMP9: Metaphyseal anadysplasia (ORPHA:1040, very frequent)
- WFS1: Wolfram syndrome (ORPHA:3463, occasional)
- MACROH2A1: Brachydactyly-elbow wrist dysplasia syndrome (ORPHA:1275, very frequent)
- ACTG1: Baraitser-Winter cerebrofrontofacial syndrome (ORPHA:2995, frequent)
- NSD1: Weaver syndrome (ORPHA:3447, frequent)
- PNKD: Paroxysmal non-kinesigenic dyskinesia (ORPHA:98810, occasional)
- MAN2B1: Alpha-mannosidosis, infantile form (ORPHA:309282, occasional)
- PAX3: Waardenburg syndrome type 3 (ORPHA:896, very frequent)
- RERE: 1p36 deletion syndrome (ORPHA:1606, occasional)
- CASZ1: 1p36 deletion syndrome (ORPHA:1606, occasional)
- LEMD3: Buschke-Ollendorff syndrome (OMIM:166700); Isolated osteopoikilosis (ORPHA:166119, occasional)
- IL2RA: Rheumatoid factor-negative polyarticular juvenile idiopathic arthritis (ORPHA:85408, frequent)
- HLA-DRB1: Giant cell arteritis (ORPHA:397, very frequent)
- NCF1: Williams syndrome (ORPHA:904, frequent)
- NALCN: Freeman-Sheldon syndrome (ORPHA:2053, very frequent); Sheldon-Hall syndrome (ORPHA:1147, very frequent); Distal arthrogryposis type 1 (ORPHA:1146, frequent)
- SUZ12: Weaver syndrome (ORPHA:3447, frequent)
- NIPBL: Cornelia de Lange syndrome (ORPHA:199, frequent)
- FHL1: X-linked Emery-Dreifuss muscular dystrophy (ORPHA:98863, very frequent)
- IL10: rheumatoid arthritis (OMIM:180300)
- TBC1D20: Micro syndrome (ORPHA:2510, very frequent)
- UBAP2L (ubiquitin associated protein 2 like): neurodevelopmental disorder with impaired language, behavioral abnormalities, and dysmorphic facies (OMIM:620494, 2/2)
- LTBP2: Weill-Marchesani syndrome (ORPHA:3449, occasional); Weill-Marchesani syndrome 3 (OMIM:614819, 5/12)
- CLIP2: Williams syndrome (ORPHA:904, frequent)
- HPGD: Cranio-osteoarthropathy (ORPHA:1525, frequent)
- BAZ1B: Williams syndrome (ORPHA:904, frequent)
- TPM2: Sheldon-Hall syndrome (ORPHA:1147, very frequent); Distal arthrogryposis type 1 (ORPHA:1146, frequent)
- PLOD2: Bruck syndrome (ORPHA:2771, very frequent)
- HSPG2: 1p36 deletion syndrome (ORPHA:1606, occasional); Schwartz-Jampel syndrome (ORPHA:800, very frequent)
- PTPN22: Giant cell arteritis (ORPHA:397, very frequent); Rheumatoid factor-negative polyarticular juvenile idiopathic arthritis (ORPHA:85408, frequent)
- BMPR1B: Acromesomelic dysplasia, Grebe type (ORPHA:2098, very frequent)
- SF3B4 (splicing factor 3b subunit 4): Nager syndrome (ORPHA:245, frequent)
- IDH1: Ollier disease (ORPHA:296, frequent)

Genes in whose patients this phenotype was looked for and not seen (2):
- ADAMTS17 : Weill-Marchesani 4 syndrome, recessive (OMIM:613195, 0/7)
- GTPBP2 : Jaberi-Elahi syndrome (OMIM:617988, 0/2)

Further genes annotated to more specific terms (13):
ALPK3 DKK1 GTPBP2 NDE1 NDUFS3 NEK9 PLA2G6 PLD4 PRG4 RECQL4 SETBP1 TBX3 TRAPPC2
